Organism: Homo sapiens
Source: Harmonizome dataset HMDB Metabolites of Enzymes
Set type: metabolite
Association: protein-metabolite associations by manual literature curation
Measurement: association by literature curation

Genes (34):
- CPT2 (carnitine palmitoyltransferase 2)
- MOGAT2 (monoacylglycerol O-acyltransferase 2)
- CES1 (carboxylesterase 1)
- DGAT2 (diacylglycerol O-acyltransferase 2)
- CEL (carboxyl ester lipase)
- PNPLA4 (patatin like domain 4, phospholipase and triacylglycerol lipase)
- PNPLA3 (patatin like domain 3, 1-acylglycerol-3-phosphate O-acyltransferase)
- APOA5 (apolipoprotein A5)
- APOA1 (apolipoprotein A1)
- CPT1B (carnitine palmitoyltransferase 1B)
- CD36 (CD36 molecule (CD36 blood group))
- APOB (apolipoprotein B)
- PNLIPRP2 (pancreatic lipase related protein 2 (gene/pseudogene))
- APOE (apolipoprotein E)
- LIPE (lipase E, hormone sensitive type)
- APOC3 (apolipoprotein C3)
- PNLIPRP1 (pancreatic lipase related protein 1)
- APOA4 (apolipoprotein A4)
- CPT1A (carnitine palmitoyltransferase 1A)
- MGLL (monoglyceride lipase)
- LIPA (lipase A, lysosomal acid type)
- MOGAT1 (monoacylglycerol O-acyltransferase 1)
- LIPG (lipase G, endothelial type)
- LIPC (lipase C, hepatic type)
- LPL (lipoprotein lipase)
- SLC27A1 (solute carrier family 27 member 1)
- PLB1 (phospholipase B1)
- MTTP (microsomal triglyceride transfer protein)
- MOGAT3 (monoacylglycerol O-acyltransferase 3)
- DGAT1 (diacylglycerol O-acyltransferase 1)
- PNLIP (pancreatic lipase)
- CETP (cholesteryl ester transfer protein)
- P4HB (prolyl 4-hydroxylase subunit beta)
- LIPF (lipase F, gastric type)

Gene set: TG(20:0/22:5(7Z,10Z,13Z,16Z,19Z)/22:1(13Z))
Link: http://www.hmdb.ca/metabolites/HMDB46188
